# HNF1A (HNF1 homeobox A)

Organism: Homo sapiens
Source: ChEA3 tissue library, cervix
Content: genes co-expressed with the factor in samples of this tissue

Co-expressed genes (300):
RPS4XP18, RPL7P13, AC005480.1, AC073264.10, XRCC4, RP13-93L13.2, NKG7, CTB-1048E9.7, CTD-2521M24.4, CTD-2248H3.1, PAG1, RP11-524O24.2, GAB3, ANKRD30B, RPL17P44, NACA4P, RP11-270M14.1, S100A8, TERB1, CTD-2006C1.13, ADGRE1, AC096775.2, ZBTB8OSP2, CD163, RP11-244J10.1,
CRIPT, GIMAP1, TBXAS1, RP11-490K7.1, LYN, C1orf167, CD300A, S100A12, CYP1A2, RP11-745O10.4, HSPE1P10, FPR1, H3-5, BRDT, AC093142.2, ACOT13, RP11-732A19.1, AC009963.5, AC006386.1, AC012005.1, RPL21P5, RP11-613M5.2, CCR1, RP11-466F5.9, CD52,
RP11-685B14.1, PTPRE, LRRC69, LAPTM5, DYNC1I1, FOLR3, RP11-332O19.2, P2RY13, RPL9P32, CFP, SIRPB1, RP11-864G5.1, JAML, AFF3, RP11-864N7.2, VSIG4, ADAM29, HCK, RNASEK-C17orf49, RP11-1099M24.8, RP11-444E17.6, RP11-336N8.3, RP11-360O19.5, XCL2, CD84,
FCGR3B, ARHGDIB, RPL7P32, HRH4, ATAD3C, RP5-1174J21.2, GMFG, TXNDC17, RPL34P18, RP11-571F15.3, RASSF2, CXCL5, UQCR10, FLT3LG, MANSC1, PGA3, CD14, RPL21P107, RPL12P14, LRRK2, AC009413.2, FYB1, NCMAP, GCA, SLIRP,
CFAP68, AIF1, RP11-693N9.2, RPL7P1, FTLP6, LST1, MPP1, RNASE6, CDC40, PIK3AP1, TLR2, TRAPPC2B, APH1B, RNF175, RPL15P3, MEIKIN, CTD-2192J16.15, KCNJ2, UPB1, PET100, BCL2L15, ATP5F1E, MTCO1P25, TNIP3, MMP25,
LRG1, CD36, LSM6, PPIAL4F, NDE1P2, MTRNR2L7, TMA7, RPL7P33, LAX1, ZNF69, PHACTR1, RPL3P1, RAP1BP1, HCLS1, FCGR3A, RPL34P6, RPL5P24, RPL7P6, IRF2, TYROBP, C19orf38, IL19, SNTG1, CKLF-CMTM1, HSP90AB7P,
LRRC56, MARCO, LSM5, RBP7, AL049794.1, CLEC4A, XCL1, ADAM28, USP8, SELL, TMBIM4, NANOGNB, MERTK, AC005262.4, TERF1, ANKUB1, AC096664.1, LAMTOR5, NRBF2, CTC-260F20.3, AC007383.6, MXD1, MSNP1, FGF23, TMEM35B,
LILRB2, LRRC37A7P, COMMD10, SULT1C2, TAGAP, RP11-118H4.1, ITGAX, RPL24P2, PROK2, CLEC5A, NCF2, RPL21P120, APOC4-APOC2, CPPED1, MYO1F, CARM1LP, RPS20P14, CLEC1B, CXCR2, RP11-454F8.2, FAAP24, CSTA, ANKRD12, LCP1, ZNF90,
TCHP, CTD-2651B20.5, YWHAEP5, ARID4A, ATP1B4, MRPL33, PILRA, FCGR1A, RESF1, CMTM2, MAFF, AC019109.1, ACKR2, GS1-21A4.2, RP11-570L14.1, LILRB1, RP11-553N16.1, SNX20, CTD-2547L16.3, IGSF6, LSM3, SLA, AL513523.1, AL513523.2, ZEB2,
ST8SIA4, RASSF4, ALOX5AP, SERPINA1, ZNF684, TCN1, FCGRT, NCF4, AC068657.2, GTF3C6, SS18L2, AC009302.2, AQP9, NOL7, NPL, AP000568.2, RP11-629B11.4, GNLY, BNIP3P37, ITGB2, MYL6P1, RPL34P31, ATP5F1EP2, LYPD5, ARHGAP15,
ATP5MG, NAMPTP1, CLEC7A, AC010468.1, PLEK, CSF3R, RPL21P71, DNAH10OS, RP11-26H16.1, AC012454.4, RP11-44D5.1, RP11-480N24.4, APBB1IP, TIMM8B, RP11-3D23.1, NMI, NLRC4, TMEM130, PSENEN, COX7A2, RPL34P26, PLBD1, RP11-496H15.2, SAG, CCDC81,
RNF149, IPCEF1, RP11-345J13.1, RP11-812I20.2, DECR1, PLA2G7, CEP19, SLC35A1, CPVL, BIN2, RP11-452K12.6, RPS18P12, SVOP, LY96, RPL24P4, IL1RN, PTPRC, ELOCP33, CXCL14, NPC2, PCDHB2, RNASE1, RUNX3, GPR65, LY86
